Gene list: pyrimidine ribonucleotide biosynthetic process
Species: Homo sapiens
Database: Harmonizome dataset GO Biological Process Annotations 2025
Description: The chemical reactions and pathways resulting in the formation of a pyrimidine ribonucleotide, a compound consisting of nucleoside (a pyrimidine base linked to a ribose sugar) esterified with a phosphate group at either the 3' or 5'-hydroxyl group of the sugar. (Gene Ontology, GO_0009220)
Link: http://amigo.geneontology.org/amigo/term/GO:0009220
Set type: biological process
Association: gene-biological process associations from curated gene annotations
Measurement: association by literature curation

Genes (8):
ACOD1 AK5 AK9 CMPK1 CTPS1 CTPS2 DHODH UMPS
